Organism: Canis lupus familiaris
Source: Gene Ontology annotations
Aspect: cellular component
Evidence codes: IEA electronic annotation

Genes annotated directly (2):
- CASP2 (caspase 2): part of, IEA
- CRADD (CASP2 and RIPK1 domain containing adaptor with death domain): part of, IEA

Further genes annotated to more specific terms (95):
PSME2 SEC11A PSMC4 PIGU PSMB6 A0A8I3S6T2 A0A8I3NLR5 PSMB10 PSMD11 PIGK PSMD12 PSMD3 PSMB8 A0A8I3NES4 PSMC5 SPCS1 A0A8I3MFE6 PSMD6 PMPCA CASP9 A0A8I3PDH7 PSMD8 A0A8I3PJW0 PSMD14 A0A8I3P6M7
PSMD1 SEC11C LOC119879604 PSMC2 PSMB3 PSMA2 THBD PIGT A0A8I3PX29 SPCS3 PSMC3 A0A8I3P4P9 PSMA1 A0A8I3Q3D9 PSMD9 ZFAND2A A0A8I3S3W4 A0A8I3RWS2 PSMB5 PMPCB A0A8I3NL89 A0A8I3MRH1 PSMD2 PSME1 PSMA7
GPAA1 PAAF1 PSME4 A0A8I3PTK5 PSMA5 IMMP1L PSMA3 PSMC1 CAPNS1 PSMA4 LOC100686569 PSMD4 A0A8I3MN19 PSMD10 PSMD13 PSMB7 PSMB4 UQCRC1 CFLAR PRICKLE1 A0A8I3PYH6 PSMB9 A0A8I3NBV3 SEM1 IMMP2L
ADRM1 A0A8I3MY25 LOC119877792 UBR1 PIGS SPCS2 PSMB2 LOC100687152 PSMA8 UBQLN4 PSMB11 VCP CAPN2 A0A8I3NQP5 PSME3 LOC102152879 PSMD7 ZFAND2B PSMB1 FADD

GO term: endopeptidase complex
A protein complex which is capable of endopeptidase activity.
Identifier: GO:1905369
Parent terms: is a peptidase complex
Child terms with annotated genes: proteasome complex (71); caspase complex (10); mitochondrial processing peptidase complex (3); serine-type endopeptidase complex (11)
